Anaplastic large cell lymphoma
Homo sapiens, Enrichr library Rare Diseases AutoRIF ARCHS4 Predictions

Set type: genes associated with a disease
Resource: https://amp.pharm.mssm.edu/geneshot/

Genes (200):
ABCC1, ACTR2, ACTR3, ADAR, ADCY7, ADORA2A, ADPRH, AMPD3, ANXA11, ANXA6, AP5B1, ARAP1, ARHGAP30, ARHGAP31, ARHGAP4, ARHGAP45, ARHGEF1, ARHGEF2, ARID5A, BCL3, CAPZB, CARD11, CCR5, CD274, CD4,
CD40, CD48, CD53, CH507-9B2.1, CHMP4B, CHST11, CMTR1, CORO1A, CRTC2, CSK, CTSH, CTSZ, CYBA, CYTH1, CYTH4, DENND4B, DHX58, DOCK2, DUSP2, DUSP5, EFHD2, EHBP1L1, EHD1, EHD4, ELF4,
ELL, EMILIN2, EML3, ETS1, FBRS, FERMT3, FMNL1, FMNL3, FNBP1, FURIN, GAK, GBP2, GMIP, GNAI2, GPR132, GPSM3, GRAMD1A, GRK2, GRN, HCK, HCLS1, HELZ2, HLA-A, HLA-B, HLA-DRB1,
HLA-E, ICAM1, IFI16, IKZF1, IL10RA, IL4R, IRF5, ISY1-RAB43, ITGAX, KDM2A, KHNYN, KLF13, LAPTM5, LCP1, LCP2, LGALS9, LILRB1, LILRB2, LITAF, LPXN, LSP1, LYN, MAN2B1, MAP2K3, MAPKAPK2,
MBD2, MGAT1, MOB3A, MOB3C, MSC, MSN, MYH9, MYO1G, MYO9B, N4BP1, NCF1, NCF1C, NCF2, NCKAP1L, NFKB1, NFKB2, NFKBIE, NINJ1, NLRC5, NOD2, OAS2, OGFR, OSCAR, PARP10, PARP12,
PFKFB3, PIK3AP1, PIK3CD, PIK3R5, PILRA, PIM3, PLEKHO1, PLEKHO2, PPM1M, PPP1R18, PPP6R1, PRKCD, PTK2B, PTPN1, PTPN6, RAB35, RAPGEF1, RASSF5, RELB, RFTN1, RHOG, RIN3, RNF19B, RPS6KA1, RUNX3,
SASH3, SBNO2, SEPTIN9, SH3BP1, SIPA1, SLAMF1, SLAMF7, SLC15A3, SMAP2, SOCS1, SQOR, STAT5A, STAT6, STK40, STX11, STXBP2, SUN2, SZRD1, TAP1, TBC1D2B, TCIRG1, TEP1, TFEB, TGFB1, THEMIS2,
TICAM1, TLN1, TMC6, TMEM127, TNFAIP2, TNFAIP8, TNFRSF14, TNFRSF1B, TNIP1, TRAF1, TRAF3, TRAPPC10, TRIM25, TYK2, TYMP, UNC93B1, VASP, WAS, WDFY4, WDR1, WIPF1, XXBAC-BPG246D15.9, ZC3H12A, ZDHHC5, ZNFX1
